Relations of Homo sapiens CD180 in MSigDB transcription factor motif sets, through Pathway Commons

CD180 has its expression controlled by ETS2; FOXJ2; HMGA1; MECOM; MEF2A; POU2F1.